Validated nuclear estrogen receptor alpha network
Rattus norvegicus, NCI-Nature Pathway Interaction Database, Enrichment Map gene sets

Note: members projected from human orthologs

Genes (56):
Esr1, Pcna, Smad4, Dscam, Setsip, Stat5a, Hsf2, Ctsd, Sra1, Hdac1, Ncoa2, Ube2m, Mpg, Atp5pf, Pgr, C3, Ccnd1, Axin2, Hdac4, Myc, Prdm15, Xbp1, Ncoa7, Pou4f2, Cebpb,
Col18a1, Jun, Safb, Nedd8, Med1, Ndufv3, Nr0b1, Esr2, Phb2, Calcoco1, Ncoa1, Lcor, Prl, Nr0b2, Apbb1, Anp32a, Pdia2, Sod1, Ncoa3, Ebag9, Ap1b1, Cd82, Nrip1, Abca3, Chuk,
Lmo4, Ncor2, Brca1, Uba3, Tff1, Mta1
